# metanephros development

Organism: Canis lupus familiaris
Source: Gene Ontology annotations
Aspect: biological process
Evidence codes: IBA biological aspect of ancestor; IEA electronic annotation; ISS sequence or structural similarity

The process whose specific outcome is the progression of the metanephros over time, from its formation to the mature structure. In mammals, the metanephros is the excretory organ of the fetus, which develops into the mature kidney and is formed from the rear portion of the nephrogenic cord. The metanephros is an endocrine and metabolic organ that filters the blood and excretes the end products of body metabolism in the form of urine.

Genes annotated directly (2):
- PAX8 (paired box 8): involved in, ISS
- GDF6 (growth differentiation factor 6): involved in, IBA

Genes annotated directly: involved in, IEA (7):
BMP7, FGF10, ID3, IRX3, LHX1, NKX3-1, SOX17

Further genes annotated to more specific terms (25):
SMAD4 GREM1 GDNF PDGFRB TCF21 AQP1 FOXJ1 HES5 SIX4 CALB1 WT1 SALL1 SOX9 PKD2 AQP2 OSR1 PDGFB CD34 POU3F3 PDGFRA SMO TFAP2B SIX2 KIF26B LGR4

Identifier: GO:0001656
Parent terms: is a kidney development
Child terms with annotated genes: metanephros morphogenesis (15); metanephric mesenchyme development (6); cell proliferation involved in metanephros development (3); metanephric collecting duct development (3); metanephric juxtaglomerular apparatus development (1); metanephric epithelium development (10); metanephric smooth muscle tissue development (2); metanephric nephron development (21); metanephric cortex development (1); pattern specification involved in metanephros development (1)
